ATP biosynthetic process (GO:0006754)
Caenorhabditis elegans, WormEnrichr library Coexpression Predicted GO Biological Process 2018

Set type: genes predicted for the term from their co-expression with genes already linked to it

Genes (135):
act-3, act-5, aldo-1, alp-1, art-1, asb-2, asg-1, asg-2, atp-3, atp-5, B0250.5, bas-1, bckd-1A, bckd-1B, C11D2.7, C14B9.10, C34C12.8, cox-4, cox-5A, cox-6A, cox-7C, cpr-5, cri-3, ctsa-3.1, cyc-1,
cyc-2.1, cyn-3, dad-1, daf-22, dlc-1, dpy-11, dss-1, eif-3.F, eif-3.K, elo-1, elo-2, etfa-1, F01G4.6, F09E5.3, F40A3.3, F45H10.2, F49C12.11, F58F12.1, fkb-2, garr-1, gas-1, got-1.2, got-2.2, gpd-2, gpd-3,
gsto-1, gta-1, haf-4, haf-9, har-1, hpo-8, immt-1, isp-1, ldp-1, let-754, lon-8, mai-2, mdh-2, mec-5, mev-1, mlc-1, mlc-2, mrpl-11, mrpl-41, mrps-12, ndab-1, ndab-2, ndua-7, ndub-3, nduf-6,
nduf-7, nduf-9, ndus-8, nduv-2, ned-8, nkb-3, pbs-4, pfn-2, pgk-1, phb-1, phb-2, prdx-2, psme-3, R07E3.1, R07E4.3, R102.4, sdha-1, sdhb-1, sdhd-1, sec-61.G, sel-9, sft-4, slc-25A10, slc-36.2, snb-1,
snf-3, snr-4, snu-13, sod-1, sod-2, strt-10, swt-7, T02H6.11, T27E9.2, timm-17B.1, timm-23, tin-10, tin-13, tin-9.1, tmed-4, tomm-20, tpi-1, ucr-1, unc-27, vha-1, vha-12, vha-14, vha-16, vha-17, vha-20,
vha-4, W04C9.2, wah-1, Y116A8C.30, Y22D7AL.10, Y39B6A.34, Y47D3A.21, Y57E12AL.6, Y82E9BR.3, zip-3
